Organism: Homo sapiens
Source: Alliance of Genome Resources disease annotations
Evidence codes: IAGP association of genotype and phenotype

Associated genes (1):
- RFT1 (RFT1 glycolipid translocator homolog): implicated, IAGP

Disease: congenital disorder of glycosylation In
A congenital disorder of glycosylation I that is characterized by poorly coordinated suck resulting in difficulty feeding and failure to thrive, myoclonic jerks with hypotonia and brisk reflexes progressing to a seizure disorder, roving eyes, developmental delay, poor to absent visual contact, and sensorineural hearing loss and has material basis in homozygous or compound heterozygous mutation in the RFT1 gene on chromosome 3p21.
Identifier: DOID:0080566
Synonyms: CDG1N; CDG In; CDGIn; congenital disorder of glycosylation 1n; congenital disorder of glycosylation, type 1N; congenital disorder of glycosylation, type In
Parent terms: is a congenital disorder of glycosylation type I; is a autosomal recessive disease
